Organism: Caenorhabditis elegans
Source: Alliance of Genome Resources disease annotations
Evidence codes: IEA electronic annotation

Associated genes (1):
- sem-4 (Spalt-like protein sem-4): implicated via orthology, IEA based on SALL4 (Hsa)

Disease: Duane-radial ray syndrome
A syndrome characterized by upper limb anomalies, ocular anomalies, and, in some cases, renal anomalies and that has material basis in heterozygous mutation in the SALL4 gene on chromosome 20q13.
Identifier: DOID:0060747
Synonyms: acro-renal-ocular syndrome; acrorenocular syndrome; DRRS; DR syndrome; Duane anomaly with radial abnormalities and deafness; Duane anomaly with radial ray abnormalities and deafness
Parent terms: is a autosomal dominant disease; is a syndrome; is a Eye Abnormalities
